Organism: Homo sapiens
Source: miEAA, HMDD precursor

microRNAs (2):
hsa-mir-630, hsa-let-7b

microRNA set: Rectum Adenocarcinoma
